Organism: Homo sapiens
Source: Gene Ontology annotations
Aspect: biological process
Evidence codes: IEA electronic annotation; ISS sequence or structural similarity

Genes annotated directly (2):
- INPP5A (inositol polyphosphate-5-phosphatase A): involved in, ISS; IEA
- BICD1 (BICD cargo adaptor 1): involved in, ISS

GO term: negative regulation of phospholipase C-activating G protein-coupled receptor signaling pathway
Any process that stops, prevents or reduces the frequency, rate or extent of phospholipase C-activating G protein-coupled receptor signaling pathway.
Identifier: GO:1900737
Synonyms: down regulation of G protein signaling, coupled to IP3 second messenger (phospholipase C activating); down regulation of G protein signalling, coupled to IP3 second messenger (phospholipase C activating); down regulation of G-protein coupled receptor signaling pathway coupled to IP3 second messenger; down regulation of G-protein signaling, coupled to IP3 second messenger (phospholipase C activating); down regulation of G-protein signalling, coupled to IP3 second messenger (phospholipase C activating); down regulation of phospholipase C-activating G-protein coupled receptor signaling pathway
Parent terms: is a negative regulation of G protein-coupled receptor signaling pathway; is a regulation of phospholipase C-activating G protein-coupled receptor signaling pathway
Regulates: negatively regulates phospholipase C-activating G protein-coupled receptor signaling pathway
